GO term: solute:proton symporter activity
Species: Rattus norvegicus
Database: Gene Ontology annotations
Description: Enables the transfer of a solute or solutes from one side of a membrane to the other according to the reaction: solute(out) + H+(out) = solute(in) + H+(in).
Identifier: GO:0015295
Synonyms: solute:hydrogen symporter activity
Parent terms: is a proton transmembrane transporter activity; is a solute:monoatomic cation symporter activity
Child terms with annotated genes: amino acid:proton symporter activity (5); carbohydrate:proton symporter activity (4); myo-inositol:proton symporter activity (1); phosphate:proton symporter activity (1); peptide:proton symporter activity (3); sialic acid:proton symporter activity (1); lactate:proton symporter activity (2); succinate:proton symporter activity (1); folic acid:proton symporter activity (1)
Aspect: molecular function
Evidence codes: IDA direct assay; ISO sequence orthology

Genes annotated directly (3):
- Ctns (cystinosin, lysosomal cystine transporter): enables, ISO
- Slc11a2 (solute carrier family 11 member 2): enables, ISO
- Slc16a1 (solute carrier family 16 member 1): enables, IDA PMID:9374487

Further genes annotated to more specific terms (17):
- Slc36a3 (solute carrier family 36, member 3)
- Slc45a3 (solute carrier family 45, member 3)
- Slc36a2 (solute carrier family 36 member 2)
- Slc25a3 (solute carrier family 25 member 3)
- Slc17a5 (solute carrier family 17 member 5)
- Slc15a4 (solute carrier family 15 member 4)
- Slc15a2 (solute carrier family 15 member 2)
- Slc25a18 (solute carrier family 25 member 18)
- Slc36a1 (solute carrier family 36 member 1)
- Slc15a1 (solute carrier family 15 member 1)
- Slc25a22 (solute carrier family 25 member 22)
- Slc45a4 (solute carrier family 45, member 4)
- Slc16a3 (solute carrier family 16 member 3)
- Slc2a13 (solute carrier family 2 member 13)
- Slc45a2 (solute carrier family 45, member 2)
- Slc45a1 (solute carrier family 45, member 1)
- Slc46a1 (solute carrier family 46 member 1)
